Compound: PD005434
Species: Homo sapiens
Database: Probes & Drugs

Targets (11):
- AURKB (aurora kinase B): biochemical pActivity 5.5
- CSNK1A1 (casein kinase 1 alpha 1): biochemical pActivity 6.6
- CSNK1G1 (casein kinase 1 gamma 1): biochemical pActivity 6.6
- CYP2C9 (cytochrome P450 family 2 subfamily C member 9): biochemical pActivity 6.22
- CYP2D6 (cytochrome P450 family 2 subfamily D member 6 (gene/pseudogene)): biochemical pActivity 5.48
- CYP3A4 (cytochrome P450 family 3 subfamily A member 4): biochemical pActivity 5.89
- MAPK1 (mitogen-activated protein kinase 1): biochemical pActivity 5.34
- MAPKAPK2 (MAPK activated protein kinase 2): biochemical pActivity 5.05
- PDGFRA (platelet derived growth factor receptor alpha): biochemical pActivity 4.39
- ROCK1 (Rho associated coiled-coil containing protein kinase 1): biochemical pActivity 7.22
- RPS6KA1 (ribosomal protein S6 kinase A1): biochemical pActivity 6.09
